Organism: Homo sapiens
Source: DisGeNET, curated associations
Class: Neoplastic Process

Associated genes (5):
- PTCH1 (patched 1): score 1.00; CLINGEN, CTD, GENOMICS_ENGLAND, ORPHANET, UNIPROT; 23 papers
- SUFU (SUFU negative regulator of hedgehog signaling): score 1.00; CTD, GENOMICS_ENGLAND, ORPHANET; 5 papers
- PTCH2 (patched 2): score 0.77; CLINGEN, CTD, GENOMICS_ENGLAND, ORPHANET, UNIPROT; 6 papers
- GLI2 (GLI family zinc finger 2): score 0.30; CTD; 1 papers
- PTH (parathyroid hormone): score 0.30; CTD; 1 papers

Disease: Basal Cell Nevus Syndrome
UMLS: C0004779
